CCNE2 (Homo sapiens): relations recorded in curated interaction databases

CCNE2 interacts with APP (BioGRID) [PMID 21832049]; AURKA (IntAct/DIP) [PMID 24358021]; CCNB2 (IntAct/DIP) [PMID 24358021]; CDK1 (IntAct/DIP/BioGRID) [PMID 24358021, 33961781, 36736316]; CDK10 (BioGRID) [PMID 36736316]; CDK2 (BIND/IntAct/DIP/BioGRID/HPRD) [PMID 9840927, 9840943, 9858585, 15232106, 23455922, 23602568 and 7 more]; CDK3 (IntAct/BioGRID/HPRD) [PMID 9840943, 26186194, 28514442, 33961781]; CDK9 (BioGRID) [PMID 36736316]; CDKN1A (BIND/IntAct/DIP/BioGRID/HPRD) [PMID 9840927, 9840943, 15232106, 23443559, 24358021, 26186194 and 4 more]; CDKN1B (IntAct/DIP/BioGRID/HPRD) [PMID 9840927, 9840943, 9858585, 24358021, 33961781, 34591612]; CDKN1C (IntAct/BioGRID/HPRD) [PMID 9840943]; CHD8 (IntAct) [PMID 19255092]; CKS1B (IntAct/BioGRID) [PMID 28514442, 33961781]; DDX17 (IntAct/DIP) [PMID 24358021]; DDX39A (BioGRID) [PMID 32393512]; FBXO7 (BioGRID) [PMID 27503909]; FBXW7 (BioGRID) [PMID 19084516]; H1-1 (BioGRID) [PMID 9840927]; HNRNPC (IntAct/BioGRID) [PMID 30021884]; HNRNPD (IntAct/DIP) [PMID 24358021]; HTT (IntAct) [PMID 32814053]; ITGB1 (IntAct/BioGRID) [PMID 30021884]; KIF14 (BioGRID) [PMID 31586073]; L3HYPDH (IntAct/BioGRID) [PMID 26186194, 28514442, 33961781]; NONO (IntAct/DIP) [PMID 24358021].
CCNE2 interacts with ORC3 (BIND/IntAct/BioGRID/HPRD) [PMID 15232106]; PCNA (IntAct/BioGRID) [PMID 26186194, 28514442, 33961781]; PTEN (BioGRID) [PMID 15717329]; RALY (IntAct/BioGRID) [PMID 30021884]; RBL2 (IntAct) [PMID 17531812]; SCML2 (IntAct/DIP) [PMID 24358021]; SEPTIN9 (IntAct/DIP) [PMID 24358021]; SUMO2 (HPRD) [PMID 16620772]; SUMO3 (HPRD) [PMID 16620772]; TFDP2 (BioGRID) [PMID 33961781]; USP3 (IntAct/DIP) [PMID 24358021]; WFS1 (IntAct) [PMID 32814053]; ZDHHC17 (IntAct/BioGRID) [PMID 24705354].
CCNE2 is in a complex with CDK2 (IntAct) [PMID 14681455, 15838514].